# cerebellar cortex morphogenesis (GO:0021696)

Organism: Homo sapiens
Source: miEAA, GO Annotations indirect mature

microRNAs (44):
hsa-miR-1-3p, hsa-miR-218-5p, hsa-miR-223-5p, hsa-miR-26b-5p, hsa-miR-31-5p, hsa-miR-3116, hsa-miR-3170, hsa-miR-342-5p, hsa-miR-3650, hsa-miR-3690, hsa-miR-4260, hsa-miR-4455, hsa-miR-4464, hsa-miR-450a-2-3p, hsa-miR-4638-3p, hsa-miR-4643, hsa-miR-4651, hsa-miR-466, hsa-miR-4664-5p, hsa-miR-4748, hsa-miR-4789-3p, hsa-miR-4793-3p, hsa-miR-508-5p, hsa-miR-541-3p, hsa-miR-5572,
hsa-miR-574-5p, hsa-miR-608, hsa-miR-6512-3p, hsa-miR-654-5p, hsa-miR-6720-5p, hsa-miR-6737-5p, hsa-miR-6740-5p, hsa-miR-6747-5p, hsa-miR-6769a-5p, hsa-miR-6769b-5p, hsa-miR-6793-3p, hsa-miR-6812-5p, hsa-miR-6819-5p, hsa-miR-6849-3p, hsa-miR-6855-5p, hsa-miR-6867-5p, hsa-miR-7703, hsa-miR-92a-2-5p, hsa-miR-95-5p
